epithelial cell proliferation involved in Malpighian tubule morphogenesis
Drosophila melanogaster, Gene Ontology annotations

The multiplication or reproduction of epithelial cells, resulting in the expansion of a cell population and contributing to the shaping of a Malpighian tubule.

Identifier: GO:0061331
Parent terms: is a epithelial cell proliferation involved in renal tubule morphogenesis; part of Malpighian tubule morphogenesis
Aspect: biological process
Evidence codes: IEA electronic annotation; IMP mutant phenotype

Genes annotated directly (11):
- rho (rhomboid): involved in, IMP PMID:9637680
- S (Star): involved in, IMP PMID:9637680
- Egfr (Epidermal growth factor receptor): involved in, IMP PMID:11861476; IMP PMID:9637680
- svp (seven up): involved in, IMP PMID:9637680; IEA
- spi (spitz): involved in, IMP PMID:9637680
- wg (wingless): involved in, IMP PMID:10625542
- ac (achaete): involved in, IMP PMID:11861476
- l(1)sc (lethal of scute): involved in, IMP PMID:11861476
- N (Notch): involved in, IMP PMID:11861476
- ase (asense): involved in, IMP PMID:11861476
- pnt (pointed): involved in, IMP PMID:9637680
